Set: regulation of phospholipid transport
Species: Homo sapiens
Database: Harmonizome dataset GO Biological Process Annotations 2015
Description: Any process that modulates the frequency, rate or extent of phospholipid transport. (Gene Ontology, GO_2001138)
Link: http://amigo.geneontology.org/amigo/term/GO:2001138
Set type: biological process

Genes (7):
APOE, ATP8A1, PRKCD, ABCA7, PRELID1, TRIAP1, ATP8A2
